negative regulation of mitotic spindle elongation
Candida parapsilosis CDC317, Gene Ontology annotations

Any process that stops, prevents or reduces the frequency, rate or extent of mitotic spindle elongation.

Identifier: GO:1902845
Synonyms: down regulation of mitotic spindle elongation; down regulation of spindle elongation during mitosis; down-regulation of mitotic spindle elongation; down-regulation of spindle elongation during mitosis; downregulation of mitotic spindle elongation; downregulation of spindle elongation during mitosis
Parent terms: is a negative regulation of cell cycle process; is a regulation of mitotic spindle elongation
Regulates: negatively regulates mitotic spindle elongation
Aspect: biological process
Evidence codes: IEA electronic annotation

Genes annotated directly (1):
- CDC28 (cyclin-dependent serine/threonine-protein kinase): acts upstream of or within, IEA
